Relations of Homo sapiens SCD5 in curated interaction databases, through Pathway Commons

SCD5 interacts with ATG9A (BioGRID) [PMID 34369648]; ATP2A1 (BioGRID) [PMID 34079125]; ATP2A3 (BioGRID) [PMID 33961781]; BCAP31 (BioGRID) [PMID 34079125]; CHRNA1 (BioGRID) [PMID 33961781]; CKAP4 (BioGRID) [PMID 34079125]; CNDP1 (BioGRID) [PMID 26186194]; DERL1 (BioGRID) [PMID 34079125]; DNAJC25 (BioGRID) [PMID 33957083]; EMD (BioGRID) [PMID 34079125]; ERGIC1 (BioGRID) [PMID 34079125]; GJD3 (BioGRID) [PMID 34079125]; GP9 (BioGRID) [PMID 33961781]; GPR182 (BioGRID) [PMID 33961781]; HSD17B11 (BioGRID) [PMID 34079125]; HSD3B7 (BioGRID) [PMID 34079125]; KCNK3 (IntAct) [PMID 36012204]; KLRD1 (BioGRID) [PMID 33961781]; LNPK (BioGRID) [PMID 34079125]; LRRC59 (BioGRID) [PMID 34079125]; MARCKS (BioGRID) [PMID 34079125]; OTULINL (BioGRID) [PMID 31056421]; PARP1 (BioGRID) [PMID 35013556]; PGRMC1 (BioGRID) [PMID 35271311]; PPP2R1A (BioGRID) [PMID 26344197].
SCD5 interacts with RAB5C (BioGRID) [PMID 34079125]; RAB7A (BioGRID) [PMID 34432599]; RHOA (BioGRID) [PMID 31871319]; RNF4 (BioGRID) [PMID 29180619]; RPN1 (BioGRID) [PMID 34079125]; SEC61B (BioGRID) [PMID 32788342, 34079125]; SEC62 (BioGRID) [PMID 34079125]; SEC63 (BioGRID) [PMID 33957083]; SLC22A9 (BioGRID) [PMID 33961781]; SOX2 (BioGRID) [PMID 34732716]; ST7 (BioGRID) [PMID 29395067]; TCTN2 (IntAct/BioGRID) [PMID 26638075]; TCTN3 (IntAct/BioGRID) [PMID 26638075]; TMEM176A (BioGRID) [PMID 32296183]; TNFSF8 (BioGRID) [PMID 33961781]; TRIM67 (BioGRID) [PMID 36215168]; UQCRC2 (BioGRID) [PMID 26344197]; VSIG4 (BioGRID) [PMID 33961781].